adult doublesex TN2 (male) neuron
Drosophila melanogaster, Alliance of Genome Resources curated wild-type expression

Doublesex-expressing neuron of the adult that has its cell body in the ventral nerve cord, outside of the TN1 cluster. Based on the wide distribution of these cells throughout the thoracic neuromeres, this class may comprise several unrelated subgroups (Lee et al., 2002). This type of neuron disappears during pupal development in the female (Rideout et al., 2010).

Identifier: FBbt:00047364
Synonyms: doublesex-expressing Thoracic Neuron-2; dsx-expressing Thoracic Neuron-2; dsx-TN2
Parent terms: is a thoracic neuron; is a adult doublesex neuron; is a male-specific neuron; is a adult VNC neuron
Child terms with annotated genes: adult doublesex prB TN2 (male) neuron (1); adult doublesex prA TN2 (male) neuron (1); adult doublesex prC TN2 (male) neuron (1); adult doublesex msA TN2 (male) neuron (1); adult doublesex msB TN2 (male) neuron (1); adult doublesex mtA TN2 (male) neuron (1)

Genes expressed here (2):
- dsx (doublesex): (adult stage, in situ reporter) PMID:27855059; (adult stage, in situ reporter) PMID:24991959; 1 more
- elav (embryonic lethal abnormal vision): (adult stage, in situ reporter) PMID:27855059
